Organism: Macaca mulatta
Source: Gene Ontology annotations
Aspect: molecular function
Evidence codes: IBA biological aspect of ancestor; IEA electronic annotation

Genes annotated directly (1):
- LTA4H: enables, IEA; IBA

GO term: leukotriene-A4 hydrolase activity
Catalysis of the reaction: H2O + leukotriene A(4) = leukotriene B(4).
Identifier: GO:0004463
Parent terms: is a ether hydrolase activity
